regulation of striated muscle tissue development (GO:0016202)
Homo sapiens, miEAA, GO Annotations indirect mature

microRNAs (83):
hsa-let-7b-5p, hsa-let-7c-3p, hsa-miR-1-3p, hsa-miR-106a-5p, hsa-miR-1185-5p, hsa-miR-122-5p, hsa-miR-1226-3p, hsa-miR-1228-3p, hsa-miR-1236-3p, hsa-miR-124-3p, hsa-miR-1284, hsa-miR-130a-3p, hsa-miR-130b-3p, hsa-miR-130b-5p, hsa-miR-1323, hsa-miR-136-5p, hsa-miR-144-3p, hsa-miR-146a-5p, hsa-miR-148a-5p, hsa-miR-15b-5p, hsa-miR-16-5p, hsa-miR-17-5p, hsa-miR-185-5p, hsa-miR-192-5p, hsa-miR-19b-3p,
hsa-miR-203a-3p, hsa-miR-205-5p, hsa-miR-20a-3p, hsa-miR-21-5p, hsa-miR-211-5p, hsa-miR-215-5p, hsa-miR-24-3p, hsa-miR-29a-5p, hsa-miR-29b-1-5p, hsa-miR-29b-3p, hsa-miR-301a-3p, hsa-miR-301b-3p, hsa-miR-3136-5p, hsa-miR-3183, hsa-miR-324-3p, hsa-miR-329-3p, hsa-miR-331-3p, hsa-miR-362-3p, hsa-miR-3666, hsa-miR-373-3p, hsa-miR-374c-5p, hsa-miR-375-3p, hsa-miR-382-5p, hsa-miR-3941, hsa-miR-422a,
hsa-miR-4295, hsa-miR-4439, hsa-miR-448, hsa-miR-4513, hsa-miR-454-3p, hsa-miR-4671-3p, hsa-miR-4723-3p, hsa-miR-4789-5p, hsa-miR-500a-3p, hsa-miR-503-5p, hsa-miR-548o-3p, hsa-miR-5581-3p, hsa-miR-5690, hsa-miR-574-3p, hsa-miR-589-3p, hsa-miR-590-5p, hsa-miR-603, hsa-miR-633, hsa-miR-6515-3p, hsa-miR-655-3p, hsa-miR-663a, hsa-miR-675-5p, hsa-miR-6769b-3p, hsa-miR-6800-3p, hsa-miR-6804-3p,
hsa-miR-6855-3p, hsa-miR-6857-3p, hsa-miR-6872-3p, hsa-miR-744-5p, hsa-miR-8485, hsa-miR-877-5p, hsa-miR-93-3p, hsa-miR-93-5p
